Relations of Homo sapiens VRK3 in MSigDB transcription factor motif sets, through Pathway Commons

VRK3 has its expression controlled by ATF3; ELK1.